Phenotype: mesothoracic tarsal bristle longitudinal row 6
Species: Drosophila melanogaster
Database: FlyBase phenotype annotations (phenotypic class, or the anatomical structure affected)
Description: Longitudinal bracted bristle row of the adult tarsi of the mesothoracic leg. It is anterior to row 5.5, in an anterior position.
Identifier: FBbt:00004403
Parent terms: is a mesothoracic tarsal bristle longitudinal row

Genes whose perturbation gives this phenotype (3):
- hh (hedgehog): hh<bar3> PMID:8482414
- sc (scute): sc<1> PMID:28305529; sc<7> PMID:28305529
- sgg (shaggy): sgg<M11> PMID:7768188
